GO term: secretion by cell
Species: Escherichia coli K-12
Database: Gene Ontology annotations
Description: The controlled release of a substance by a cell.
Identifier: GO:0032940
Synonyms: cellular secretion
Parent terms: is a secretion; is a export from cell
Child terms with annotated genes: protein secretion (32)
Aspect: biological process
Evidence codes: IDA direct assay; IGC genomic context

Genes annotated directly (2):
- nfrA (exopolysaccharide secretion system outer membrane protein NfrA): involved in, IDA PMID:34903052
- ybcH (putative exopolysaccharide secretion system auxiliary component): involved in, IGC PMID:34903052

Further genes annotated to more specific terms (32):
flhA, flhB, fliH, fliI, fliJ, fliO, fliP, fliQ, fliR, gspC, GspDalpha, gspE, gspF, gspG, gspH, gspI, gspJ, gspK, gspL, hofC, hofQ, nfrB, ppdB, secA, secE,
secG, tamA, tamB, ybaV, yghD, yghE, yghF
